Organism: Homo sapiens
Source: Harmonizome dataset CCLE Cell Line Gene Mutation Profiles
Set type: cell line
Association: gene-cell line associations by mutation of gene in cell line
Measurement: gene mutation by hybrid capture sequencing

Genes (86):
CAMK1G, NRAS, EDN1, NFIA, ALPK1, GUCY2C, RECQL4, NPR1, PASK, DACH1, EIF3A, AKAP9, MAP3K4, CDK11A, RPS6KA5, KLK7, MAML3, VPS13B, CEP43, NCAM1, ADAM28, PRKACA, GCNT2, ERC1, ILK,
LAMA1, PIKFYVE, ETV1, TTN, RXRA, MAP3K5, TCF12, STK31, TRIM33, NEK3, GRIA3, EPHA6, MAML2, ATP8B1, EGF, PHKG2, TIE1, CACNB2, TP63, ADK, ASPH, RIOK2, MGA, MAP3K14, PRKDC,
TRPS1, SHC1, TMEM123, VEGFC, IRAK2, SIRAL2, FSCB, ROBO2, CDK11B, KAT6B, GOLGA5, NPM1, CD40, NR1H2, ADGRG4, CYP2B6, SULF2, MECOM, NFKBIA, CLTCL1, CHRNA5, MAP2K6, ALPK2, NACA, TNIK,
MAF, FOXP1, AURKC, ITPR2, DLL1, ADAM29, MLLT6, FLI1, TEC, PIK3C2G, PDE4DIP

Set: HS852T
